Organism: Homo sapiens
Source: Harmonizome dataset NURSA Protein Complexes
Set type: protein complex
Association: protein-protein complex associations by identification of protein in complex recovered using IP-MS
Measurement: protein complex by immuno-precipitation followed by mass spectrometry

Genes (159):
SPAG5, BAG6, HSPA5, TUBB2A, EIF4G1, PITX2, ARFGAP3, PCBP1, MYH9, ABCF2, POLDIP3, IGFBP3, PRPF8, HSPA2, CCT7, CKAP5, TUBA3E, DSP, HSP90AB1, PUM1, CCT4, RUVBL2, LYZ, HSPA8, SH2B1,
CYFIP1, TPR, FLYWCH2, PAPSS2, INF2, CLINT1, API5, MTREX, TUBB7P, HDLBP, HSPA6, ACTG1, EEF2, LMNA, TARDBP, TRIP13, KIF23, GAK, RPLP0, GIT1, ANLN, DCD, TUBB, PLOD1, FASN,
EIF4A1, TCP1, ARMC7, ALX1, GAPDH, PITX1, HNRNPU, PCBP2, XPO1, HSP90AA1, NUP214, PDCD6IP, UBQLN4, EEF1A2, ACTBL2, EIF3F, TUBB6, ECPAS, CCT5, DDB1, HSPA1B, CRBN, HSPB1, CLTC, UBA52,
STIP1, CCT3, NSUN2, GOLGA4, CCAR2, NIBAN2, AEBP1, PKM, ARCN1, KIF14, VIM, COPG1, WRNIP1, SMC2, MAGED2, SQSTM1, DDX56, POLD1, TUBB4B, DIAPH1, NUDC, NDRG1, CCT8, TXLNA, EIF4G2,
WNK1, CAD, CSE1L, EEF1A1, MATR3, SEC16A, ENO1, SEPTIN2, IQGAP1, TRIM28, CDC42EP4, CLASP2, SEPTIN9, IPO7, CLASP1, KIF11, TUBA1C, IPO5, HSPA4, KPNB1, EIF4A3, BLTP3A, CNOT1, PPIA, DNM2,
FLNA, EPRS1, SMC4, RPL11, ACTG2, MCM7, EIF4A2, TRIM21, PCBP3, HNRNPK, CCT2, FAM120A, GTF2I, DSG1, TANC1, UBAP2L, PAPSS1, HNRNPM, SLC46A3, GEMIN5, UGT1A3, PFKP, MAP2K2, HSP90B1, AHNAK,
MAD1L1, CNOT9, XPO4, FTHL17, GCN1, LDHB, PSME3, UACA, TRIP11

Gene list: BL2505 (PITX1)
